# Ganglioside GD2 (d18:0/16:0)

Organism: Homo sapiens
Source: Harmonizome dataset HMDB Metabolites of Enzymes
Set type: metabolite
Association: protein-metabolite associations by manual literature curation
Measurement: association by literature curation

Genes (39):
CD1B, B3GALT5, PLEKHA8P1, PIGY, GBGT1, PIGZ, PIGS, CD1E, GBA2, LBP, PIGA, CD1A, PIGT, PIGQ, CPTP, PIGK, B3GNT5, PIGF, PIGX, PIGW, PIGO, NPC2, PIGL, PIGH, CD1D,
PLEKHA8, CD1C, PIGC, PIGN, GM2A, GLTP, GPAA1, GLTPD2, PIGV, PIGB, PIGG, PIGM, PIGU, PIGP

Link: http://www.hmdb.ca/metabolites/HMDB11839
